Interleukin-37 (IL37)
Therapeutic Target Database, successful target

Gene: IL37
Synonyms: Interleukin-1-related protein; Interleukin-1 zeta; Interleukin-1 homolog 4; Interleukin-1 family member 7; IL1RP1; IL1H4; IL1F7; IL-37; IL-1X; IL-1RP1; IL-1H4; IL-1H; IL-1F7; IL-1 zeta; FIL1Z; FIL1 zeta
Class: Cytokine: interleukin
Function: Suppressor of innate inflammatory and immune responses involved in curbing excessive inflammation. This function requires SMAD3. Suppresses, or reduces, proinflammatory cytokine production, including IL1A and IL6, as well as CCL12, CSF1, CSF2, CXCL13, IL1B, IL23A and IL1RN, but spares anti-inflammatory cytokines. Inhibits dendritic cell activation.

Drugs by highest clinical status
Approved: Tildrakizumab (inhibitor)
